# Poor Drug Metabolism, CYP2D6-Related

Organism: Homo sapiens
Source: Rat Genome Database disease ontology annotations
Evidence codes: EXP inferred from experiment; IAGP association of genotype and phenotype

Genes annotated directly (1):
- CYP2D6 (cytochrome P450 family 2 subfamily D member 6 (gene/pseudogene)): EXP from CTD; IAGP from ClinVar; IAGP from OMIM; 1 more

Identifier: DOID:9002295
Parent terms: is a inherited metabolic disorder
